Organism: Homo sapiens
Source: miEAA, miRTarBase mature

microRNAs (23):
- hsa-miR-154-5p
- hsa-miR-17-5p
- hsa-miR-185-5p
- hsa-miR-18a-5p
- hsa-miR-18b-5p
- hsa-miR-1972
- hsa-miR-20a-5p
- hsa-miR-2392
- hsa-miR-26b-5p
- hsa-miR-377-5p
- hsa-miR-4306
- hsa-miR-4534
- hsa-miR-4644
- hsa-miR-4650-5p
- hsa-miR-4735-3p
- hsa-miR-4769-5p
- hsa-miR-5192
- hsa-miR-655-5p
- hsa-miR-6758-5p
- hsa-miR-6840-3p
- hsa-miR-6856-5p
- hsa-miR-6894-5p
- hsa-miR-8082

microRNA set: SLC25A28
